Organism: Mus musculus
Source: miEAA, miRPathDB GO Cellular component mature

microRNAs (5):
mmu-miR-1946b, mmu-miR-3080-3p, mmu-miR-3092-3p, mmu-miR-323-5p, mmu-miR-532-5p

microRNA set: cytoplasmic stress granule
